# dopaminergic system

Organism: Homo sapiens
Source: Harmonizome dataset TISSUES Text-mining Tissue Protein Expression Evidence Scores
Set type: tissue
Association: protein-tissue associations from automated text-mining of biomedical literature
Measurement: association by text-mining

The system of nerve cells that uses dopamine as its neurotransmitter. (BRENDA Tissue and Enzyme Source Ontology, BTO_0003954)

Genes (180):
DRD2, TH, DRD4, SLC6A3, COMT, DRD3, DRD5, SAP25, DRD1, PRL, DDC, SLC18A2, MAOB, MAOA, GDNF, ANKK1, NTS, DBH, TRH, POMC, FOS, SLC6A4, CHRNA4, HTR1A, PITX3,
BDNF, PDYN, DAD1, GCH1, OPRM1, TOR1B, CNR1, IGKV1-17, TPH1, TAAR1, BTBD9, TAC1, NR4A2, OTP, DARS1, CCK, NPS, CRH, PPP1R1B, PENK, ACHE, GNRH1, REN, LRRK2, HTR3A,
GPR6, GFRAL, GPR37, GRK4, TOR1A, PSENEN, DHX9, SNCA, CCKBR, DGCR6, GAD2, CORT, CNRIP1, DGCR2, SKOR1, ADCY2, INTS8, CREB1, DNAJC14, NGF, CCKAR, ZDHHC8, DLST, CDSN, MCHR1,
GPX1, CHAT, SEC24D, HTR1E, GRM2, HCRT, PORCN, BCHE, SOD2, GPX5, ASPNAT, GPX4, SST, GPR88, GABRA6, GABRP, RNF17, MANF, PER2, AP2B1, DNAJC16, TMEM245, NPY, HTR1B, SLC1A5,
GRP, NPSR1, FAAH, HTR2A, CAT, PTK7, NACC1, SYCN, SNCB, SLC25A12, SLC17A6, ARPP19, PDE10A, MAP2K5, PRKN, GRIN2B, ACE, FOSB, HTR2C, PNOC, PAF1, AGA, INS, NRG1, ADGRL3,
HCRTR2, CARTPT, PSME1, CYP3A4, NTF4, SNX1, HTR7, YWHAQ, RPL4, ALDH2, AVP, MEIS1, LMX1B, CCDC27, MIR212, MIRLET7D, ADORA2A, CDNF, CPZ, CAVIN2, HSPB2, ACP4, CALY, SYP, CALB1,
AP1M2, ZNF804A, GABRA1, GRIN2A, AP2M1, ATP7B, SLC17A7, RELN, HTR5A, WRAP73, SMUG1, PPIG, MECP2, HMOX1, TFAP2B, ARRB2, EN1, ADRA2A, ATXN3, AKT1, ALDH18A1, YWHAH, MAPT, ACTR2, PDE2A,
CARS1, NPPA, PVALB, TACR3, NRTN
